# U2-type prespliceosome assembly (GO:1903241)

Organism: Mus musculus
Source: miEAA, GO Annotations indirect mature

microRNAs (4):
- mmu-miR-338-3p
- mmu-miR-511-5p
- mmu-miR-532-5p
- mmu-miR-709
